Organism: Homo sapiens
Source: Enrichr library Enrichr Libraries Most Popular Genes
Set type: genes that appear most often in gene set libraries or data types
Resource: http://amp.pharm.mssm.edu/Enrichr

Genes (106):
- E2F2 (E2F transcription factor 2)
- PLA2G12B (phospholipase A2 group XIIB)
- PIK3R3 (phosphoinositide-3-kinase regulatory subunit 3)
- GSK3B (glycogen synthase kinase 3 beta)
- RDH14 (retinol dehydrogenase 14)
- PLA2G2F (phospholipase A2 group IIF)
- RDH11 (retinol dehydrogenase 11)
- PLA2G6 (phospholipase A2 group VI)
- GRB2 (growth factor receptor bound protein 2)
- PLCB2 (phospholipase C beta 2)
- PLCG2 (phospholipase C gamma 2)
- ARAF (A-Raf proto-oncogene, serine/threonine kinase)
- PLA2G2D (phospholipase A2 group IID)
- MAPK8 (mitogen-activated protein kinase 8)
- RAC3 (Rac family small GTPase 3)
- PLA2G1B (phospholipase A2 group IB)
- E2F1 (E2F transcription factor 1)
- PLA2G2A (phospholipase A2 group IIA)
- PRKCG (protein kinase C gamma)
- PDGFB (platelet derived growth factor subunit B)
- MAP2K2 (mitogen-activated protein kinase kinase 2)
- PNPLA3 (patatin like domain 3, 1-acylglycerol-3-phosphate O-acyltransferase)
- RB1 (RB transcriptional corepressor 1)
- TNF (tumor necrosis factor)
- NFKB1 (nuclear factor kappa B subunit 1)
- ACAT2 (acetyl-CoA acetyltransferase 2)
- PRKCA (protein kinase C alpha)
- SOS2 (SOS Ras/Rho guanine nucleotide exchange factor 2)
- RDH12 (retinol dehydrogenase 12)
- EP300 (EP300 lysine acetyltransferase)
- AKT1 (AKT serine/threonine kinase 1)
- GOT2 (glutamic-oxaloacetic transaminase 2)
- MAP2K1 (mitogen-activated protein kinase kinase 1)
- PRKACA (protein kinase cAMP-activated catalytic subunit alpha)
- EGF (epidermal growth factor)
- PLA2G5 (phospholipase A2 group V)
- CDK4 (cyclin dependent kinase 4)
- BRAF (B-Raf proto-oncogene, serine/threonine kinase)
- PRKX (protein kinase cAMP-dependent X-linked catalytic subunit)
- GOT1 (glutamic-oxaloacetic transaminase 1)
- ACAT1 (acetyl-CoA acetyltransferase 1)
- PLA2G10 (phospholipase A2 group X)
- CCND1 (cyclin D1)
- AKT3 (AKT serine/threonine kinase 3)
- PRKACG (protein kinase cAMP-activated catalytic subunit gamma)
- HRAS (HRas proto-oncogene, GTPase)
- MAPK10 (mitogen-activated protein kinase 10)
- PPP3CA (protein phosphatase 3 catalytic subunit alpha)
- RELA (RELA proto-oncogene, NF-kB subunit)
- PIK3CD (phosphatidylinositol-4,5-bisphosphate 3-kinase catalytic subunit delta)
- HADHA (hydroxyacyl-CoA dehydrogenase trifunctional multienzyme complex subunit alpha)
- PIK3R1 (phosphoinositide-3-kinase regulatory subunit 1)
- PIK3CB (phosphatidylinositol-4,5-bisphosphate 3-kinase catalytic subunit beta)
- ADH5 (alcohol dehydrogenase 5 (class III), chi polypeptide)
- MYC (MYC proto-oncogene, bHLH transcription factor)
- CTNNB1 (catenin beta 1)
- ITGB1 (integrin subunit beta 1)
- JUN (Jun proto-oncogene, AP-1 transcription factor subunit)
- CASP3 (caspase 3)
- PLA2G3 (phospholipase A2 group III)
- ALDH3A1 (aldehyde dehydrogenase 3 family member A1)
- CDC42 (cell division cycle 42)
- SOS1 (SOS Ras/Rac guanine nucleotide exchange factor 1)
- PTEN (phosphatase and tensin homolog)
- IKBKG (inhibitor of nuclear factor kappa B kinase regulatory subunit gamma)
- PIK3R2 (phosphoinositide-3-kinase regulatory subunit 2)
- ALDH7A1 (aldehyde dehydrogenase 7 family member A1)
- RDH13 (retinol dehydrogenase 13)
- RAC1 (Rac family small GTPase 1)
- ECHS1 (enoyl-CoA hydratase, short chain 1)
- ALDH9A1 (aldehyde dehydrogenase 9 family member A1)
- NRAS (NRAS proto-oncogene, GTPase)
- BAD (BCL2 associated agonist of cell death)
- PLA2G4A (phospholipase A2 group IVA)
- PRKACB (protein kinase cAMP-activated catalytic subunit beta)
- PRKY (protein kinase Y-linked (pseudogene))
- MAPK9 (mitogen-activated protein kinase 9)
- HSD3B7 (hydroxy-delta-5-steroid dehydrogenase, 3 beta- and steroid delta-isomerase 7)
- PIK3R5 (phosphoinositide-3-kinase regulatory subunit 5)
- PDGFRA (platelet derived growth factor receptor alpha)
- ALDH1B1 (aldehyde dehydrogenase 1 family member B1)
- CREBBP (CREB binding lysine acetyltransferase)
- MAPK1 (mitogen-activated protein kinase 1)
- RAC2 (Rac family small GTPase 2)
- CHUK (component of inhibitor of nuclear factor kappa B kinase complex)
- ALDH2 (aldehyde dehydrogenase 2 family member)
- E2F3 (E2F transcription factor 3)
- IKBKB (inhibitor of nuclear factor kappa B kinase subunit beta)
- PIK3CA (phosphatidylinositol-4,5-bisphosphate 3-kinase catalytic subunit alpha)
- KRAS (KRas proto-oncogene, GTPase)
- PLA2G2E (phospholipase A2 group IIE)
- ALDH3A2 (aldehyde dehydrogenase 3 family member A2)
- PIK3CG (phosphatidylinositol-4,5-bisphosphate 3-kinase catalytic subunit gamma)
- ERBB2 (erb-b2 receptor tyrosine kinase 2)
- TP53 (tumor protein p53)
- EHHADH (enoyl-CoA hydratase and 3-hydroxyacyl CoA dehydrogenase)
- AKR1B10 (aldo-keto reductase family 1 member B10)
- PLCG1 (phospholipase C gamma 1)
- PDGFRB (platelet derived growth factor receptor beta)
- NFKB2 (nuclear factor kappa B subunit 2)
- PLA2G12A (phospholipase A2 group XIIA)
- RAF1 (Raf-1 proto-oncogene, serine/threonine kinase)
- ALDH1A3 (aldehyde dehydrogenase 1 family member A3)
- MAPK3 (mitogen-activated protein kinase 3)
- AKT2 (AKT serine/threonine kinase 2)
- EGFR (epidermal growth factor receptor)

Set: KEGG 2015
